Relations of Homo sapiens PSMG3 in curated interaction databases, through Pathway Commons

PSMG3 interacts with A1CF (IntAct/BioGRID) [PMID 28514442]; AMACR (IntAct/BioGRID) [PMID 28514442, 33961781]; APBB3 (IntAct/BioGRID) [PMID 28514442]; ARFIP1 (BioGRID) [PMID 22863883]; ATP6V1C1 (BioGRID) [PMID 22863883]; AVPI1 (BioGRID) [PMID 33961781]; BCL2L12 (BioGRID) [PMID 33961781]; C6orf15 (BioGRID) [PMID 33961781]; C7orf33 (BioGRID) [PMID 33961781]; C9orf163 (BioGRID) [PMID 33961781]; CA10 (IntAct/BioGRID) [PMID 26186194, 28514442, 33961781]; CCDC69 (BioGRID) [PMID 28514442, 33961781]; CFAP107 (BioGRID) [PMID 33961781]; CIMAP1A (BioGRID) [PMID 33961781]; CIMAP3 (IntAct/BioGRID) [PMID 26186194, 28514442, 33961781]; CTSG (IntAct/BioGRID) [PMID 28514442]; CUL1 (IntAct/BioGRID) [PMID 21145461]; CYP27B1 (BioGRID) [PMID 33961781]; DCDC2B (IntAct/BioGRID) [PMID 28514442]; DNM1L (BioGRID) [PMID 22863883]; DUX3 (BioGRID) [PMID 33961781]; DUXAP10 (BioGRID) [PMID 33961781]; ELAVL1 (BioGRID) [PMID 19322201]; FAM120AOS (BioGRID) [PMID 33961781]; FAM181A (BioGRID) [PMID 33961781].
PSMG3 interacts with FAM218A (BioGRID) [PMID 33961781]; FAM50A (BioGRID) [PMID 33961781]; FOXD4 (IntAct/BioGRID) [PMID 28514442, 33961781]; FOXD4L6 (BioGRID) [PMID 33961781]; FOXS1 (BioGRID) [PMID 33961781]; GADD45GIP1 (BioGRID) [PMID 33961781]; HOXC12 (BioGRID) [PMID 33961781]; IGFBP6 (IntAct/BioGRID) [PMID 28514442, 33961781]; IL17RE (IntAct/BioGRID) [PMID 28514442]; IMP3 (BioGRID) [PMID 33961781]; LINC02694 (BioGRID) [PMID 33961781]; LINC02913 (IntAct/BioGRID) [PMID 28514442, 33961781]; MRPL51 (BioGRID) [PMID 33961781]; MRPS34 (IntAct/BioGRID) [PMID 28514442, 33961781]; NDUFB5 (IntAct/BioGRID) [PMID 28514442, 33961781]; NMI (BioGRID) [PMID 22863883]; NOXO1 (BioGRID) [PMID 33961781]; POMP (BioGRID) [PMID 35271311]; PPM1E (IntAct/BioGRID) [PMID 28514442, 33961781]; PPP2R5C (BioGRID) [PMID 22863883]; PRKN (BioGRID) [PMID 35256949]; PRR27 (BioGRID) [PMID 33961781]; PSMA1 (IntAct/BioGRID) [PMID 26186194, 28514442, 29568061, 33961781]; PSMA2 (BioGRID) [PMID 17189198, 19193609, 33961781, 35271311]; PSMA4 (BioGRID) [PMID 33961781, 35271311].
PSMG3 interacts with PSMA5 (BioGRID) [PMID 17189198, 33961781, 35271311]; PSMA6 (BioGRID) [PMID 17189198]; PSMA7 (BioGRID) [PMID 17189198, 33961781, 35271311]; PSMB1 (BioGRID) [PMID 17189198]; PSMB3 (IntAct/BioGRID) [PMID 17189198, 28514442, 33961781]; PSMB4 (BioGRID) [PMID 17189198]; PSMB5 (BioGRID) [PMID 17189198]; PSMB7 (IntAct/BioGRID) [PMID 26186194, 28514442, 33961781]; PSMB9 (IntAct/BioGRID) [PMID 26186194, 28514442, 30833792, 33961781]; PSMC3 (BioGRID) [PMID 35271311]; PSMC4 (BioGRID) [PMID 35271311]; PSMD1 (BioGRID) [PMID 35271311]; PSMD6 (BioGRID) [PMID 35271311]; PSME1 (BioGRID) [PMID 35271311]; PSME3 (BioGRID) [PMID 33961781, 35271311]; PSME3IP1 (BioGRID) [PMID 35271311]; PSMF1 (BioGRID) [PMID 35271311]; PSMG1 (BioGRID) [PMID 17189198, 35271311]; PSMG2 (IntAct/BioGRID) [PMID 17189198, 26186194, 28514442, 33961781, 35271311]; PSMG4 (BioGRID) [PMID 28263418, 35271311]; PUM2 (BioGRID) [PMID 35271311]; RASL10B (IntAct/BioGRID) [PMID 28514442, 33961781]; RPL35A (BioGRID) [PMID 33961781]; RPP21 (IntAct/BioGRID) [PMID 28514442, 33961781]; RPS11 (IntAct/BioGRID) [PMID 28514442, 33961781].
PSMG3 interacts with RPS2P32 (BioGRID) [PMID 33961781]; SEM1 (IntAct/BioGRID) [PMID 24811749]; SHLD3 (IntAct) [PMID 29656893]; SHMT2 (BioGRID) [PMID 22863883]; SIRT6 (IntAct/BioGRID) [PMID 28514442]; SIX2 (IntAct/BioGRID) [PMID 28514442, 33961781]; SLC4A7 (BioGRID) [PMID 35271311]; SOST (IntAct/BioGRID) [PMID 28514442, 33961781]; SPATA8 (IntAct/BioGRID) [PMID 28514442, 33961781]; STAT3 (BioGRID) [PMID 22863883]; TAP2 (IntAct/BioGRID) [PMID 21988832]; TBC1D15 (BioGRID) [PMID 22863883]; THAP8 (BioGRID) [PMID 33961781]; TRIM25 (BioGRID) [PMID 29117863]; TRIM67 (BioGRID) [PMID 36215168]; TRMU (BioGRID) [PMID 33961781]; VPS26A (BioGRID) [PMID 22863883]; ZMAT5 (IntAct/BioGRID) [PMID 28514442, 33961781]; ZNF444 (BioGRID) [PMID 33961781]; ZNF747 (BioGRID) [PMID 33961781]; ZNF785 (IntAct/BioGRID) [PMID 28514442, 33961781]; ZNF843 (IntAct/BioGRID) [PMID 28514442]; ZNHIT1 (BioGRID) [PMID 33961781].
PSMG3 is in a complex with PSMG4 (IntAct/CORUM) [PMID 14681455, 17707236, 30133132, 35451017].